GO term: olfactory lobe development
Species: Rattus norvegicus
Database: Gene Ontology annotations
Description: The progression of the olfactory lobe over time from its initial formation until its mature state. The olfactory lobe is the area of the brain that process the neural inputs for the sense of smell.
Identifier: GO:0021988
Parent terms: is a animal gross anatomical part developmental process; part of telencephalon development
Child terms with annotated genes: olfactory bulb development (54); olfactory cortex development (1)
Aspect: biological process
Evidence codes: ISO sequence orthology

Genes annotated directly (3):
- Atf5 (activating transcription factor 5): acts upstream of or within, ISO
- Sema7a (semaphorin 7A (John Milton Hagen blood group)): acts upstream of or within, ISO
- Htt (huntingtin): acts upstream of or within, ISO

Further genes annotated to more specific terms (54):
- Efna2 (ephrin A2)
- Ext1 (exostosin glycosyltransferase 1)
- Pcnt (pericentrin)
- Ak3 (adenylate kinase 3)
- Ski (Ski proto-oncogene)
- Mir200a (microRNA 200a)
- Dlx2 (distal-less homeobox 2)
- Pax6 (paired box 6)
- Agtpbp1 (ATP/GTP binding carboxypeptidase 1)
- Dlx5 (distal-less homeobox 5)
- Eomes (eomesodermin)
- Erbb4 (erb-b2 receptor tyrosine kinase 4)
- Rac1 (Rac family small GTPase 1)
- Crtac1 (cartilage acidic protein 1)
- Chd7 (chromodomain helicase DNA binding protein 7)
- Sema3a (semaphorin 3A)
- Ankrd11 (ankyrin repeat domain 11)
- Mir200b (microRNA 200b)
- Nfix (nuclear factor I X)
- Ak1 (adenylate kinase 1)
- Mir9-3 (microRNA 9-3)
- Uncx (UNC homeobox)
- Csf1r (colony stimulating factor 1 receptor)
- Lrrk2 (leucine-rich repeat kinase 2)
- Dpysl2 (dihydropyrimidinase-like 2)
- Id2 (inhibitor of DNA binding 2)
- Zic1 (Zic family zinc finger 1)
- Zic3 (Zic family zinc finger 3)
- Slit1 (slit guidance ligand 1)
- Mir9-1 (microRNA 9-1)
- Ttc8 (tetratricopeptide repeat domain 8)
- Mecp2 (methyl CpG binding protein 2)
- Lhx2 (LIM homeobox 2)
- Sall1 (spalt-like transcription factor 1)
- Atp1a2 (ATPase Na+/K+ transporting subunit alpha 2)
- Fut1 (fucosyltransferase 1)
- Kif14 (kinesin family member 14)
- Dicer1 (dicer 1 ribonuclease III)
- Rpgrip1l (Rpgrip1-like)
- Fgfr1 (Fibroblast growth factor receptor 1)
- Srf (serum response factor)
- Robo1 (roundabout guidance receptor 1)
- Mir9-2 (microRNA 9-2)
- Enpp1 (ectonucleotide pyrophosphatase/phosphodiesterase 1)
- Mir200c (microRNA 200c)
- Gsx2 (GS homeobox 2)
- Ogdh (oxoglutarate dehydrogenase)
- Fezf1 (Fez family zinc finger 1)
- Arx (aristaless related homeobox)
- Robo2 (roundabout guidance receptor 2)
- Slit2 (slit guidance ligand 2)
- Nr2e1 (nuclear receptor subfamily 2, group E, member 1)
- Sall3 (spalt-like transcription factor 3)
- Wnt5a (Wnt family member 5A)
